Organism: Caenorhabditis elegans
Source: WormBase anatomy annotations

Genes expressed here (10):
- cdh-3 (Cadherin-3): WBPaper00002636
- ceh-16 (Homeobox protein engrailed-like ceh-16): WBPaper00040986; WBPaper00024903
- egl-18 (Putative transcription factor egl-18): WBPaper00042342
- hbl-1 (C2H2-type domain-containing protein;Hunchback-like protein): WBPaper00003392; WBPaper00005909
- lin-22 (Helix-loop-helix protein lin-22): WBPaper00053295
- lon-3 (Cuticle collagen lon-3): WBPaper00005272
- nhr-168 (Nuclear Hormone Receptor family): WBPaper00005281
- peb-1 (FLYWCH-type zinc finger-containing protein peb-1): WBPaper00024643
- rnt-1 (Runt-related transcription factor rnt-1): WBPaper00026868
- W06H8.6 (BHLH domain-containing protein): uncertain, WBPaper00029109

Genes expressed here: WBPaper00040986 (11):
lin-26, egl-5, C25D7.10, rbm-26, sup-37, cdc-5L, nhr-23, nhr-171, zip-8, ceh-41, nhr-49

Structure: H0L
Seam hypodermal cell
Identifier: WBbt:0004778
Parent terms: is a seam cell; is a embryonic cell
